Chaf1a (chromatin assembly factor 1, subunit A)
Mus musculus, RegNetwork

Targets (34):
Actl6a, Actl6b, Arid1a, Asf1b, Baz1b, Bub1b, Cbx1, Cbx5, Cdca5, Cdt1, Chaf1b, Gfi1, Hmga1, Hmga2, Mcm3, Mcm4, Pcna, Phf10, Pold1, Rbbp4, Setdb1, Smarca2, Smarca4, Smarcb1, Smarcc1,
Smarcc2, Smarcd1, Smarcd2, Smarcd3, Smarce1, Top2b, Trim28, Trip13, Trp53
